Gene list: hsa-miR-888
Species: Homo sapiens
Database: Harmonizome dataset TargetScan Predicted Conserved microRNA Targets
Description: microRNA 888. microRNAs (miRNAs) are short (20-24 nt) non-coding RNAs that are involved in post-transcriptional regulation of gene expression in multicellular organisms by affecting both the stability and translation of mRNAs. miRNAs are transcribed by RNA polymerase II as part of capped and polyadenylated primary transcripts (pri-miRNAs) that can be either protein-coding or non-coding. The primary transcript is cleaved by the Drosha ribonuclease III enzyme to produce an approximately 70-nt stem-loop precursor miRNA (pre-miRNA), which is further cleaved by the cytoplasmic Dicer ribonuclease to generate the mature miRNA and antisense miRNA star (miRNA*) products. The mature miRNA is incorporated into a RNA-induced silencing complex (RISC), which recognizes target mRNAs through imperfect base pairing with the miRNA and most commonly results in translational inhibition or destabilization of the target mRNA. The RefSeq represents the predicted microRNA stem-loop. [provided by RefSeq, Sep 2009] (NCBI Entrez Gene Database, 100126306)
Link: http://www.targetscan.org/cgi-bin/targetscan/vert_70/targetscan.cgi?mirg=hsa-miR-888
Set type: microRNA
Association: target gene-microRNA associations predicted using conserved miRNA seed sequences
Measurement: association by computational motif search

Genes (382):
MEX3C RPL34 USP45 ARAP2 SEC22C DPPA3 SEMA4C NMNAT2 SELENOH SCAPER ZNF280D APLF LCOR CLK4 CDC42 MYCN ILRUN LATS2 CCDC25 ELMOD1 RERE SPAG6 BTBD7 KLHL9 MXRA7
PIP4K2A NFAT5 SLC25A24 SNX13 ITIH5 NR4A2 DPP10 ZNF532 PRP4K EXTL2 MRFAP1 ZNF641 DUSP1 ZBTB33 SHPRH RNF103 ROMO1 SCRN1 WNK1 UBE3A GDAP2 EDEM1 TNRC6A MAPKAP1 WDFY1
MTHFD2L FKBP4 EN2 YAF2 PRDM1 ACTN4 TWF1 TSPYL4 REV3L ATP5MG ARHGAP21 MTPN GNG2 GPR155 VIP LUZP6 COQ10B SMYD1 SMCR8 FABP2 ARHGAP35 TOR1AIP2 NHSL3 HPS4 RABGEF1
DCUN1D5 RLF AAK1 CAPZA2 CACNA1D CRIPTO ETV5 XRN1 SPTSSA SS18 TTPAL RPRD1A DCANP1 NUMB BRD2 HNRNPF RBL1 VHL FBXO32 HACD2 ELOVL2 RNPS1 CYRIA LRCH2 ARHGAP26
TMEM203 TENM2 LHFPL2 FOXG1 ITGAV ARPC2 SLC33A1 TLCD3A TLK1 GNB4 DPYSL3 FAM107B RNF10 FBXO38 FAM228B SAR1B BHLHE41 TOB1 TENT5C CCNG1 ZHX2 CLASP1 GOLGA3 PLAG1 VASH2
MBD2 YTHDF3 PLRG1 MORF4L2 WBP11 SIK3 NOLC1 ABHD2 ZC3H12D VCP MAP3K2 PPM1E MAFB C1QTNF7 HBQ1 RLIM RGMB CYP1B1 RBM8A NEK9 ZBTB44 ZMYM2 POLR3G DEPDC1B ATP2B4
GPRASP1 KRR1 NFYB KATNBL1 SLCO3A1 HYOU1 CDH1 CDC7 UBE2K KDM6A ATXN7L3B RAP1A UCK2 PLEKHB2 LEF1 TMC7 EPN2 CCP110 ARHGAP20 SCN2B AQP11 IL17A SORL1 HOXB5 NRAS
ZNF629 NPLOC4 SPRED1 LRRC8C PPP1R12B RPL15 CCDC117 CHST2 SNAP23 NABP1 AP2B1 ZNF764 ATP13A3 SAR1A ATG14 HABP4 KALRN ALKBH5 WASHC4 SPTBN1 TNPO2 MIOS BICRA ELAVL2 TCEANC2
DLC1 CDS2 RAPGEF2 DCP2 MAPRE1 RASGEF1B NAA50 DEUP1 SBNO1 DLL1 TEAD1 ITGA10 GMEB2 CADM1 PGRMC2 BTG3 TOP2A MTHFD2 GLOD4 ZNF768 EPN3 PATJ SLC4A4 MAP10 MID2
ZNF521 GRIA2 JPT2 EGR3 MAP3K20 LRRTM3 HAPLN1 KIF1B ANP32A GJC1 UTY EIF1AX RASSF8 LMTK2 GOPC TRHDE RAB11A HTR2C ATXN7L1 KIDINS220 ZNF664 N4BP2L1 CHML FGF14 MAF
PMEPA1 PPTC7 HNRNPC ANKRD44 ANKRD22 TDRKH TOX3 CDC25A MEIS1 MGST3 TMEM263 ST3GAL2 HAPSTR1 PRPF38B MAP3K1 TMOD2 TSC1 MARCHF5 FAM81A TRIM33 COLGALT2 KRAS NETO1 FRAS1 NFATC3
AFF3 SYT4 MYNN OCRL SYN2 TAP2 FAM199X EIF2S3 RAB1B YIPF5 SRSF2 ABRAXAS1 MSL3 POU2F1 PPARGC1A NFE2L1 SCUBE3 RUNX1 ATP5PB BCLAF1 EXD2 STX11 ISY1 WSCD1 NUAK1
TENT4B PIM3 SRSF3 ZCCHC24 OSBPL6 BUB3 TOR1B SHOX2 SOX4 HAUS3 JADE1 RANBP10 TP53INP2 HTR1D RC3H1 ZFHX3 SOX21 DIP2A UBN2 KCTD12 SP3 ADCY5 COMMD2 USP7 CDC37
RBM27 EPG5 MBNL1 GGA2 BCL11B TNKS DNAL1 FZD3 ABR RRP15 ZDHHC15 BCL11A TBL1XR1 SSR1 PURB ARID5B LIN7C PHIP SMAD4 ALG9 C1orf21 SLC5A3 MTDH RORA LMX1A
PTGR3 INO80D OPRK1 DGKG CELF2 TTC33 NRP2 DCC SOX6 ATRX DCP1A ZBTB34 XPO4 CREB5 FAM222B ST8SIA4 PCDH17 ZNF148 BET1 MXD1 PGM2L1 ZNF652 KPNA4 SAMD4A SH3BGRL2
KDM5A OTUD4 PXMP4 PCGF3 SERINC5 LRRC58 ERG
